Organism: Homo sapiens
Source: Harmonizome dataset GeneRIF Biological Term Annotations
Set type: biological term
Association: gene-biological term associations from literature-supported statements describing functions of genes
Measurement: association by literature curation

Genes (114):
ACTA1, ADCYAP1R1, ADIPOQ, AHSG, ANP32A, APOE, ASPN, B2M, BAG6, BAX, BGLAP, BMP4, BMP7, BMPR2, CALCA, CALM1, CALM2, CER1, COL1A1, COL2A1, COL6A4P1, COL9A2, COMP, CRP, CST3,
CX3CR1, CXCR4, CYP19A1, CYP1B1, DKK1, DOT1L, ESR1, ESR2, EXTL3, F10, F5, FLT1, FRZB, FTO, GDF5, GHR, GHRL, GNA15, GNAS, GREM2, GRK5, GSTM1, GZMB, HFE, HHIP,
HLA-B, HLA-DRB4, HOXB9, HOXD4, HOXD9, HSD17B8, HSPBP1, HTR2A, IAPP, IGFBP3, IL1B, IL1RN, IL4R, IL6, ITGB3, KDR, LCT, LEP, LEPR, LRP4, LRP5, MATN3, MEF2C, MEIS2, MTHFR,
NEWENTRY, NHERF4, NNT, P2RX7, PAPPA2, PLCL1, PPARG, PRG4, PTGIR, PTH, REG3A, RETN, RPL29, S100A8, S100A9, S100B, SFRP4, SHBG, SMAD3, SOST, SPP1, SREBF1, ST13, STAT3, SULT1E1,
SULT2A1, TENT5A, TGFB1, TNF, TNFRSF11B, TNFSF10, TNFSF11, TREM1, TRPS1, UCP3, VDR, VEGFA, WNT16, ZBTB40

Gene list: hip
The laterally projecting region of each side of the lower or posterior part of the mammalian trunk formed by the lateral parts of the pelvis and upper part of the femur together with the fleshy parts covering them. (BRENDA Tissue and Enzyme Source Ontology, BTO_0001457)
